positive regulation of mitotic cytokinesis
Sus scrofa, Gene Ontology annotations

Any process that activates or increases the frequency, rate or extent of mitotic cytokinesis.

Identifier: GO:1903490
Synonyms: positive regulation of cytokinesis after mitosis; up regulation of cytokinesis after mitosis; up regulation of mitotic cytokinesis; up-regulation of cytokinesis after mitosis; up-regulation of mitotic cytokinesis; upregulation of cytokinesis after mitosis
Parent terms: is a positive regulation of cytokinesis; is a regulation of mitotic cytokinesis
Regulates: positively regulates mitotic cytokinesis
Child terms with annotated genes: positive regulation of mitotic cytokinetic process (6)
Aspect: biological process
Evidence codes: IEA electronic annotation; ISS sequence or structural similarity

Genes annotated directly (1):
- WNK1 (WNK lysine deficient protein kinase 1): involved in, IEA; ISS

Further genes annotated to more specific terms (6):
ARF6, RAB11FIP3, NUP62, KIF20B, RAB11A, EXOC7
